# hsa-miR-4422

Organism: Homo sapiens
Source: Harmonizome dataset TargetScan Predicted Conserved microRNA Targets
Set type: microRNA
Association: target gene-microRNA associations predicted using conserved miRNA seed sequences
Measurement: association by computational motif search

Genes (870):
PAQR3, CDR2L, ZNF322, RNF38, RHOT1, VDR, COG3, SLC35F1, PCDH15, NEK7, OSER1, RBM12, NCOR1, CAMTA1, CHST1, SH3BGRL, ZBTB44, TFB1M, ATP6V1E1, SLC12A5, ENOPH1, SEMA6D, OPCML, TP73, ANLN,
UBR2, KAT2B, RYK, ZFYVE21, MYT1L, PHLDA1, TAF12, LDB2, LHFPL1, ATP1B1, LYSMD3, PRKCE, UBN1, HOXD8, UGCG, MICOS10, LYPD1, DYRK2, WNK3, JAZF1, PRDM1, ST13, NIPA2, TBC1D15, RAB35,
CMTM6, FLII, KRT5, PPP1R2, POFUT1, KANK4, SLC25A32, MPPED2, ZNF319, LRRC59, GPR158, ANXA4, FIGN, APP, TLE4, PCM1, MECOM, ZDHHC20, RUNX2, ZSWIM6, PPM1B, SCN7A, LIN7C, FBXL4, GPR180,
MIA3, FBXL3, MDM4, DBX2, PLEKHM3, RYR3, SMARCAD1, ATP9A, ARPC1B, SKIDA1, CHUK, FBXO11, EDC4, CREB3L1, ILF3, KLHL20, RPRD2, KRT4, TOX3, UBE2F, CERT1, WWTR1, RBBP5, NLGN4Y, MBD5,
ARHGAP20, PPP2R5E, CSDE1, MID2, ZDHHC1, RCHY1, CREB3L2, CNTNAP2, LARP1, ITM2C, RAVER2, PCNX1, BMPR2, STAG3L4, SLC71A1, CDCA7, MORC3, SCP2, SLC2A13, TRIP11, VAMP7, ASB1, AP1AR, STX11, SPCS3,
THSD7A, RUNDC3B, ANKRD40, POF1B, MYO1C, ATP10D, MPL, SREK1, SUN1, SLAIN1, DENND5B, GRAMD4, API5, FAT4, POLE3, LCORL, YBX3, FAM199X, SH3GLB1, ANKH, ZNF792, MARVELD1, TRIM2, RASSF8, GRIA2,
SERINC1, HDAC2, RARB, TMEM65, CHRAC1, F3, HECW2, ID4, EPOP, TMEM131, SKI, UHMK1, SLC6A1, ELOVL5, TSHZ2, SREK1IP1, RPA1, ZDHHC21, SS18L1, TMEM101, SLC12A2, CTTN, LIPG, BAHD1, B4GALT6,
TTC33, ZNF608, SMYD2, CYFIP1, PPM1H, HAPSTR1, CTCFL, PTPRR, DLG3, BMP3, WDR72, SUB1, UBE2G1, RAPGEF6, CCN2, LMO3, RASA1, PAPSS2, SORCS2, METAP2, PPP1R12A, ZNF423, MAPK1, CCDC186, CYP24A1,
CORO2A, KANSL1, INTS2, UTS2B, PCSK1, SMPD3, BOLL, TPD52L2, TENM3, HDAC7, PPP3R1, NUAK1, LBH, PID1, ANP32B, NUDT4, FOXJ2, PPP2R2B, ARF6, SMARCA1, GPRC5C, UNC5D, CTNND1, SFRP1, MOSMO,
SERINC3, OBI1, B3GALNT2, VPS54, HP1BP3, ETV6, SYTL4, CDC27, SLC44A1, SNX30, CNBP, NCBP1, ONECUT2, CYP2U1, AFAP1L1, POU3F2, SPAG9, ZBTB5, TP53INP1, PRRG1, RRM2B, ZNF513, FAM171B, GXYLT2, ABHD17B,
NOL4, SOD2, MEF2A, SSTR1, ADAMTS16, SPOCK1, LONRF2, SCFD2, LRP6, CUL2, HAS2, ARHGAP31, CCDC112, SOX13, TGFA, CDC42, VMA21, TRAM2, PABPC3, OAZ1, EDEM1, IER5L, GRIN2B, SMAD4, LRRC75A,
ELOVL2, RSPO2, ZBTB41, OSBPL11, DTX3L, RCC2, NRG3, KDR, PACS2, MTSS1, PABPC1, SCAF11, POU4F1, PANK3, PLD5, ANO6, FOXN2, GRID1, SLITRK4, PPAT, SMARCA5, RPRD1B, MGAT2, RBL1, PDE7B,
UBE2W, CDC73, PSD, TBC1D8, SNX13, STEAP4, PGBD5, NCOA1, KIAA1217, KDSR, PIP4K2A, RBM24, AFF4, TBC1D4, SCD, GABRA1, RFFL, ABCA13, SNX6, PTPRN2, COPS7B, RANGRF, ZBTB8A, SFRP2, RXFP2,
NCOA4, RYBP, PSD3, PTP4A2, SMAD7, MYLK3, ACTC1, RORA, DKK3, TMEM245, ATP2B1, SOST, DDA1, PDE5A, ESR1, FOXA1, ETNK1, ZNRF3, PRRX1, CSPG5, ADGRB3, ARFGEF2, SLCO3A1, FBXL20, LHFPL2,
IL17RD, VCPIP1, MROH9, TMEM117, ANKEF1, XYLT1, TFDP2, ADAM10, PRDM8, OGT, DNAAF9, SAMD12, ZFP36L1, MIGA1, SERTM1, SMAD9, DMD, ZRANB2, TMEM248, PPP4R3A, SNAP25, CDH11, RRAS2, MACROD2, CMKLR2,
XPO1, SLC66A2, PRKAA1, C5orf15, ZC3H14, MEF2D, NUDT10, PLEKHA5, ABLIM1, ELAVL1, PAG1, ZBTB46, PIK3R1, NCOA3, LRP8, PRSS56, CALML4, PCGF3, TRIM46, MSX2, SUSD6, AARD, CTNNA3, CCDC47, CDK14,
YLPM1, CCND2, KCNK10, FYRD1, MARK1, RRN3, STXBP4, LRRN1, TRAPPC8, DACH1, SPATS2L, NDFIP1, MLX, RUNX1T1, PDPK1, FZD3, SRGAP2, NTNG1, PPM1A, USP34, PAIP1, NFATC3, HNF4G, UBE2Q2, VCP,
EFNB2, RAP1A, SCG3, DCAF8, FGD4, NHLH2, USP25, FGF7, E4F1, BRWD3, TMEM178A, SRSF1, ANKRD34C, PDZD2, CALD1, ENAH, CAB39, NR1D2, TAB2, RBMS1, EPC2, PAX7, NAMPT, SIPA1L2, CDC42SE2,
ANKRD10, STRIP2, APAF1, TXLNG, IL15, ENTPD1, ZBTB18, FKBP1A, CGNL1, CSMD3, B4GALT2, NLGN4X, KCTD9, FUBP1, TET1, BDNF, UQCC1, CCNT2, MEGF11, LRRC8C, RNF138, QKI, SYT4, AFF2, DICER1,
GORAB, BAZ2B, SLC7A2, IQGAP3, PDE3B, BCL11A, ELL2, MOSPD2, MTMR9, PHF8, TIMP2, RASL11B, CELF1, CSE1L, PDP1, GNA13, UBE2V2, SNRPB2, SLC38A1, ZCCHC14, CLMN, ANKRD44, ETS1, ALDH1A3, COL22A1,
SLF2, SNX1, SUMF1, TAFAZZIN, RAPGEF2, ZFTA, TMEM170B, MEAF6, LIMS1, CLCN5, ADAT1, BMPR1A, NPTX1, PPP1R15B, AP3M1, DUSP7, STK17A, SPRYD7, SESTD1, EIF5, AKAP6, SELENOT, ANKLE2, UXS1, CCP110,
CPEB2, PDGFA, CRKL, RCAN1, DOCK8-AS1, FOXA2, AP3B1, GOLT1B, ATP11B, PPP2R5D, FAT3, LATS1, ANKRD50, PCDH11Y, PCSK2, TCEAL4, OPN3, SIN3A, CLASP2, FBXL17, PICALM, SPTSSA, CSNK1G2, APBB2, SPTBN1,
DLG2, EIF2S1, CNOT6L, PLA2G12A, SOS1, CDK6, SHROOM2, CBLN1, FOXK1, BAIAP2L1, CHSY3, OCIAD1, RNF103-CHMP3, C1orf52, SRGAP1, PLPPR4, CHMP3, SDR16C5, FOXP1, CYCS, ESYT2, KBTBD11, ZBED4, QSER1, VOPP1,
CXADR, H1-10, ARK2C, G6PC2, COPS2, CHD9, CALM1, TARDBP, PACSIN2, FEM1C, RS1, LMOD3, SALL3, FOXJ3, AEBP2, BTBD3, ZNF697, FYTTD1, NAPB, AGFG2, DLX1, CDC14B, CEBPA, MED13, NKTR,
IRF2BPL, PREPL, CLIP4, SPRYD4, MAN1A1, DYRK1A, MARCKS, TSPAN2, TTC19, IPO9, REST, PLXNA2, XRN1, MLEC, GABPA, WNK1, REV3L, EIF1AX, DOCK3, HOOK3, ZIC3, CMIP, TRPM6, AKAP11, DCAF10,
NF2, CHD7, STK24, AXIN2, STAG2, PPP1CB, NEBL, SORL1, TMEM164, MTMR12, CRACD, HS2ST1, EIF4H, GRSF1, ZFX, INHBB, RANBP2, BACE1, TRIM44, ZNF592, MYCBP, SEZ6L, AFAP1, SATB1, CEP41,
GALNT1, ZNF3, CTNNBIP1, VEZF1, SETD7, CEBPG, PTP4A1, TCF7L2, TMTC3, LRRFIP2, MAPK1IP1L, HDAC4, MAP2K4, PTPN14, PLEKHA6, CHST11, PHC1, PPP1R9A, TNRC6A, EIF2S3, PLEKHA1, RAP2B, FGF9, CBLN2, EEIG2,
ZNF507, MATR3, SLC1A4, ZHX3, KMT2D, CBL, CADM2, GPCPD1, PRUNE2, PALM2AKAP2, B4GALT5, DSEL, RNF144B, APC, FMR1, GSK3B, IGF1R, HAS3, TENT4B, ZCCHC24, TXNDC12, GFPT1, CHORDC1, NUP50, TGFBR1,
RXRA, AHCYL1, KDM5B, ZNF148, PTCHD1, PCDHA13, PCDHA12, SRF, PCDHA11, PCDHA10, ZDHHC8, PCDHAC2, PCDHAC1, PCDHA9, PCDHA8, PCDHA5, PCDHA4, PCDHA7, PCDHA6, PCDHA1, PCDHA3, PCDHA2, LMLN, ZNF770, SPRED1,
ZNF704, ATXN7L3, KLF3, TBL1X, NCS1, ZNF24, GAB1, LPIN1, GNAI3, SHOX2, TNRC6C, STX12, NDFIP2, CTDSP2, ZFHX4, STAT3, PLAG1, ERI1, CREB1, ANKFY1, FOXP2, CALCRL, TET3, BNC2, TM9SF3,
WDTC1, TENM1, BTBD7, PGRMC2, RAB39B, ESRRA, NOL4L, DNAJC5, OSBPL8, TMEM242, MAP2K1, TBC1D20, ABHD5, FRS2, PLEKHA8, CACUL1, HLF, KCNH1, USP31, SYNRG, CFL2, TLL1, CUX1, FCHSD1, ANK2,
ZFAND5, MEF2C, IDE, HCFC2, N4BP2, CHST15, AMOTL1, RAB8B, SLC5A3, SPRY3, TNRC6B, FAM107B, SLC30A7, SOX1, UVRAG, CDON, CTTNBP2NL, CREBZF, NFAT5, CELF2, LCOR, TNS1, PHC3, CPD, OSBPL3,
PPP1R14C, GDNF, METTL8, KCTD10, RBMS3, MARCHF3, RIMKLA, SLC24A2, SIK2, PLAC4, SLC23A2, TTC9, DCP2, RLIM, KDM5A, GABRB3, PDP2, CSMD1, FOXN3, ULK2, TET2, IKZF2, CCDC50, CACNB4, MBNL1,
TAOK1, ADAT2, PARVA, HAPLN1, SMAD2, RC3H1, GPAM, RIMKLB, ADARB2, ATP2B2, NUFIP2, ZFHX3, NAV1, CPEB4, TADA2B, PGM2L1, KIF1B, ATXN7L3B, KLHL28, SHISAL1, APOOL, BCL2, POU2F1, HNRNPA3, HNRNPU,
KLHL3, CLYBL, MBTD1, FAXC, AGPAT5, TFAP2B, TAB3, IGF2BP1, LPP, RAB27B, ADGRL1, VWA1, FBXO41, RSBN1, HPCAL4, TNPO1, CPEB3, ZIC1, CACNA1E, SSPN

Link: http://www.targetscan.org/cgi-bin/targetscan/vert_70/targetscan.cgi?mirg=hsa-miR-4422
